filopodium
Homo sapiens, Harmonizome dataset GO Cellular Component Annotations 2025

Thin, stiff protrusion extended by the leading edge of a motile cell such as a crawling fibroblast or amoeba, or an axonal or dendritic growth cone, or a dendritic shaft. (Gene Ontology, GO_0030175)

Link: http://amigo.geneontology.org/amigo/term/GO:0030175
Set type: cellular component
Association: gene-cellular component associations from curated gene annotations
Measurement: association by literature curation

Genes (58):
ACTA1, ACTA2, ACTC1, ACTG2, ACTN2, ANTXR1, ARF6, CD302, CDC42, CXADR, DAG1, DMD, ERMN, EZR, FGF13, FMR1, FSCN1, FSCN3, FYCO1, GAP43, GPM6A, IQGAP2, ITGA3, ITGAV, ITGB1,
ITGB3, KITLG, METAP2, MSN, MTM1, MYO10, MYO1B, MYO3A, NF2, PALM, PDPN, PODXL, PPP1R9B, RAPGEF3, RDX, RIPOR2, SCIMP, SHTN1, SPATA13, SPEF1, SYNE2, TBC1D10C, TENM2, TM4SF19, TOX4,
TRPV4, TUBB3, TWF1, TWF2, UNC5C, UTRN, VCAM1, VIL1
